# nervous system disease

Organism: Danio rerio
Source: Alliance of Genome Resources disease annotations
Further genes annotated only to more specific terms: 7170
Evidence codes: IEA electronic annotation

A disease of anatomical entity that is located in the central nervous system or located in the peripheral nervous system.

Associated genes (102):
- aldh18a1 (aldehyde dehydrogenase 18 family, member A1): implicated via orthology, IEA based on ALDH18A1 (Hsa)
- alox5b.1 (arachidonate 5-lipoxygenase b, tandem duplicate 1): implicated via orthology, IEA based on Alox5 (Rno)
- alox5b.2 (arachidonate 5-lipoxygenase b, tandem duplicate 2): implicated via orthology, IEA based on Alox5 (Rno)
- alox5b.3 (arachidonate 5-lipoxygenase b, tandem duplicate 3): implicated via orthology, IEA based on Alox5 (Rno)
- atg7 (ATG7 autophagy related 7 homolog (S. cerevisiae)): implicated via orthology, IEA based on ATG7 (Sce)
- atp1a1a.1 (ATPase Na+/K+ transporting subunit alpha 1a, tandem duplicate 1): implicated via orthology, IEA based on Atpα (Dme)
- atp1a1a.2 (ATPase Na+/K+ transporting subunit alpha 1a, tandem duplicate 2): implicated via orthology, IEA based on Atpα (Dme)
- atp1a1a.3 (ATPase Na+/K+ transporting subunit alpha 1a, tandem duplicate 3): implicated via orthology, IEA based on Atpα (Dme)
- atp1a1a.4 (ATPase Na+/K+ transporting subunit alpha 1a, tandem duplicate 4): implicated via orthology, IEA based on Atpα (Dme)
- atp1a1a.5 (ATPase Na+/K+ transporting subunit alpha 1a, tandem duplicate 5): implicated via orthology, IEA based on Atpα (Dme)
- atp1a1b (ATPase Na+/K+ transporting subunit alpha 1b): implicated via orthology, IEA based on Atpα (Dme)
- atp1a2a (ATPase Na+/K+ transporting subunit alpha 2a): implicated via orthology, IEA based on Atpα (Dme)
- atp1a3a (ATPase Na+/K+ transporting subunit alpha 3a): implicated via orthology, IEA based on Atpα (Dme)
- atp1a3b (ATPase Na+/K+ transporting subunit alpha 3b): implicated via orthology, IEA based on Atpα (Dme)
- avp (arginine vasopressin): implicated via orthology, IEA based on Oxt (Rno)
- bdnf (brain derived neurotrophic factor): marker via orthology, IEA based on Bdnf (Rno)
- cacnb2a (calcium voltage-gated channel auxiliary subunit beta 2a): marker via orthology, IEA based on Cacnb2 (Rno)
- cacnb3a (calcium voltage-gated channel auxiliary subunit beta 3a): marker via orthology, IEA based on Cacnb3 (Rno)
- cacnb3b (calcium voltage-gated channel auxiliary subunit beta 3b): marker via orthology, IEA based on Cacnb3 (Rno)
- caspa (caspase a): implicated via orthology, IEA based on Casp1 (Rno)
- cckbrb (cholecystokinin B receptor b): implicated via orthology, IEA based on Cckbr (Rno)
- ccl35.1 (chemokine (C-C motif) ligand 35, duplicate 1): implicated via orthology, IEA based on Ccl5 (Rno)
- ccl35.2 (chemokine (C-C motif) ligand 35, duplicate 2): implicated via orthology, IEA based on Ccl2 (Rno), Ccl5 (Rno)
- ccl38.1 (chemokine (C-C motif) ligand 38, duplicate 1): implicated via orthology, IEA based on Ccl2 (Rno)
- ccl38.6 (chemokine (C-C motif) ligand 38, duplicate 6): implicated via orthology, IEA based on Ccl2 (Rno)
- ccm2 (CCM2 scaffold protein): implicated via orthology, IEA based on CCM2 (Hsa)
- ccr11.1 (chemokine (C-C motif) receptor 11.1): implicated via orthology, IEA based on Ccr2 (Rno)
- clcn7 (Cl-/H+ antiporter 7): marker via orthology, IEA based on Clcn7 (Rno)
- cnr1 (cannabinoid receptor 1): implicated via orthology, IEA based on Cnr1 (Rno)
- cnr2 (cannabinoid receptor 2): implicated via orthology, IEA based on Cnr2 (Rno)
- col4a1 (collagen, type IV, alpha 1): implicated via orthology, IEA based on COL4A1 (Hsa)
- comta (catechol-O-methyltransferase a): implicated via orthology, IEA based on COMT (Hsa); IEA based on Comt (Rno)
- comtb (catechol-O-methyltransferase b): implicated via orthology, IEA based on COMT (Hsa); IEA based on Comt (Rno)
- cxcl12a (C-X-C motif chemokine ligand 12a): implicated via orthology, IEA based on Cxcl12 (Rno)
- cxcl12b (C-X-C motif chemokine ligand 12b): implicated via orthology, IEA based on Cxcl12 (Rno)
- dync1h1 (dynein, cytoplasmic 1, heavy chain 1): implicated via orthology, IEA based on Dhc64C (Dme)
- gbe1a (1,4-alpha-glucan branching enzyme 1a): implicated via orthology, IEA based on GBE1 (Hsa)
- gbe1b (1,4-alpha-glucan branching enzyme 1b): implicated via orthology, IEA based on GBE1 (Hsa)
- grin2ba (glutamate ionotropic receptor NMDA type subunit 2B a): marker via orthology, IEA based on Grin2b (Rno)
- grin2bb (glutamate ionotropic receptor NMDA type subunit 2B b): marker via orthology, IEA based on Grin2b (Rno)
- htr1b (5-hydroxytryptamine receptor 1B): implicated via orthology, IEA based on Htr1b (Rno)
- htr2cl1 (5-hydroxytryptamine (serotonin) receptor 2C, G protein-coupled-like 1): implicated via orthology, IEA based on Htr2c (Rno)
- il6st (interleukin 6 cytokine family signal transduce): implicated via orthology, IEA based on IL6ST (Hsa)
- kdm5c (lysine demethylase 5C): implicated via orthology, IEA based on KDM5C (Hsa)
- kif1aa (kinesin family member 1Aa): implicated via orthology, IEA based on unc-104 (Dme)
- kif1ab (kinesin family member 1Ab): implicated via orthology, IEA based on unc-104 (Dme)
- kif1b (kinesin family member 1B): implicated via orthology, IEA based on unc-104 (Dme)
- mre11a (MRE11 homolog A, double strand break repair nuclease): implicated via orthology, IEA based on MRE11 (Hsa)
- ngfa (nerve growth factor a (beta polypeptide)): implicated via orthology, IEA based on NGF (Hsa), Ngf (Rno)
- ngfb (nerve growth factor b (beta polypeptide)): implicated via orthology, IEA based on NGF (Hsa), Ngf (Rno)
- ngfrb (nerve growth factor receptor b): implicated via orthology, IEA based on Ngfr (Rno)
- nras (NRAS proto-oncogene, GTPase): implicated via orthology, IEA based on NRAS (Hsa)
- oprd1b (opioid receptor, delta 1b): implicated via orthology, IEA based on Oprd1 (Rno)
- oxt (oxytocin): implicated via orthology, IEA based on Oxt (Rno)
- pafah1b1a (platelet-activating factor acetylhydrolase 1b, regulatory subunit 1a): implicated via orthology, IEA based on PAFAH1B1 (Hsa)
- pafah1b1b (platelet-activating factor acetylhydrolase 1b, regulatory subunit 1b): implicated via orthology, IEA based on PAFAH1B1 (Hsa)
- pomca (proopiomelanocortin a): implicated via orthology, IEA based on Pomc (Rno)
- pomcb (proopiomelanocortin b): implicated via orthology, IEA based on Pomc (Rno)
- postna (periostin, osteoblast specific factor a): marker via orthology, IEA based on Postn (Rno)
- pparg (peroxisome proliferator-activated receptor gamma): implicated via orthology, IEA based on Pparg (Rno)
- ppp1r12a (protein phosphatase 1, regulatory subunit 12A): implicated via orthology, IEA based on PPP1R12A (Hsa)
- ppp1r9a (protein phosphatase 1, regulatory subunit 9A): implicated via orthology, IEA based on Ppp1r9a (Rno)
- prkg1a (protein kinase cGMP-dependent 1a): marker via orthology, IEA based on Prkg1 (Rno)
- prps1a (phosphoribosyl pyrophosphate synthetase 1A): implicated via orthology, IEA based on PRPS1 (Hsa)
- prps1b (phosphoribosyl pyrophosphate synthetase 1B): implicated via orthology, IEA based on PRPS1 (Hsa)
- ptgs1 (prostaglandin-endoperoxide synthase 1): implicated via orthology, IEA based on Ptgs1 (Rno)
- ptgs2a (prostaglandin-endoperoxide synthase 2a): implicated via orthology, IEA based on Ptgs2 (Rno); IEA based on PTGS2 (Hsa)
- ptgs2b (prostaglandin-endoperoxide synthase 2b): implicated via orthology, IEA based on PTGS2 (Hsa); IEA based on Ptgs2 (Rno)
- ptprz1a (protein tyrosine phosphatase receptor type Z1a): marker via orthology, IEA based on Ptprz1 (Rno)
- ptprz1b (protein tyrosine phosphatase receptor type Z1b): marker via orthology, IEA based on Ptprz1 (Rno)
- pygma (phosphorylase, glycogen, muscle A): marker via orthology, IEA based on Pygm (Rno)
- pygmb (phosphorylase, glycogen, muscle b): marker via orthology, IEA based on Pygm (Rno)
- reln (reelin): implicated via orthology, IEA based on RELN (Hsa)
- rxraa (retinoid X receptor, alpha a): marker via orthology, IEA based on Rxra (Rno)
- rxrab (retinoid x receptor, alpha b): marker via orthology, IEA based on Rxra (Rno)
- skor1a (SKI family transcriptional corepressor 1a): implicated via orthology, IEA based on fuss (Dme)
- skor1b (SKI family transcriptional corepressor 1b): implicated via orthology, IEA based on fuss (Dme)
- skor2 (SKI family transcriptional corepressor 2): implicated via orthology, IEA based on fuss (Dme)
- slc4a10a (solute carrier family 4 member 10a): implicated via orthology, IEA based on SLC4A10 (Hsa)
- slc4a10b (solute carrier family 4 member 10b): implicated via orthology, IEA based on SLC4A10 (Hsa)
- spp1 (secreted phosphoprotein 1): implicated via orthology, IEA based on Spp1 (Rno)
- stat1a (signal transducer and activator of transcription 1a): implicated via orthology, IEA based on Stat1 (Rno)
- stk24a (serine/threonine kinase 24a (STE20 homolog, yeast)): implicated via orthology, IEA based on SPS1 (Sce)
- stk25a (serine/threonine kinase 25a): implicated via orthology, IEA based on SPS1 (Sce)
- stk25b (serine/threonine kinase 25b): implicated via orthology, IEA based on SPS1 (Sce)
- stk26 (serine/threonine protein kinase 26): implicated via orthology, IEA based on SPS1 (Sce)
- tac1 (tachykinin precursor 1): implicated via orthology, IEA based on Tac1 (Rno)
- tacr1a (tachykinin receptor 1a): implicated via orthology, IEA based on Tacr1 (Rno)
- tacr1b (tachykinin receptor 1b): implicated via orthology, IEA based on Tacr1 (Rno)
- tacr2 (tachykinin receptor 2): implicated via orthology, IEA based on Tacr2 (Rno)
- tacr3a (tachykinin receptor 3a): implicated via orthology, IEA based on Tacr3 (Rno)
- tacr3l (tachykinin receptor 3-like): implicated via orthology, IEA based on Tacr3 (Rno)
- tjp1a (tight junction protein 1a): marker via orthology, IEA based on Tjp1 (Rno)
- tjp1b (tight junction protein 1b): marker via orthology, IEA based on Tjp1 (Rno)
- tlr4ba (toll-like receptor 4b, duplicate a): implicated via orthology, IEA based on Tlr4 (Rno)
- tnfrsf1a (tumor necrosis factor receptor superfamily, member 1a): marker via orthology, IEA based on Tnfrsf1a (Rno)
- trpa1a (transient receptor potential cation channel, subfamily A, member 1a): implicated via orthology, IEA based on Trpa1 (Rno)
- trpa1b (transient receptor potential cation channel, subfamily A, member 1b): implicated via orthology, IEA based on Trpa1 (Rno)
- trpv1 (transient receptor potential cation channel, subfamily V, member 1): implicated via orthology, IEA based on Trpv1 (Rno)
- wbp4 (WW domain binding protein 4): implicated via orthology, IEA based on WBP4 (Hsa)
- zeb2a (zinc finger E-box binding homeobox 2a): implicated via orthology, IEA based on Zeb2 (Rno)
- zeb2b (zinc finger E-box binding homeobox 2b): implicated via orthology, IEA based on Zeb2 (Rno)

Identifier: DOID:863
Synonyms: nervous system diseases; nervous system disorder; nervous system disorders; neurological disorder; neurological disorders; neurologic disorder
Parent terms: is a disease of anatomical entity
Child terms with annotated genes: sensory system disease (3454); alpha-methylacyl-CoA racemase deficiency (1); Norrie disease (2); intestinal pseudo-obstruction (21); neurodegenerative disease (2467); congenital nervous system abnormality (301); central nervous system disease (5625); toxic encephalopathy (106); autoimmune disease of the nervous system (272); peripheral nervous system disease (1917); herpes zoster (5); Neurocutaneous Syndromes (62); Neurologic Manifestations (4741); Chronobiology Disorders (14); Nervous System Trauma (72); Nervous System Malformations (487); Nervous System Neoplasms (606)
